PMC5263239-mmc2.xls-KOPN-8 - MLL-ENL-Non-spreading Targets Gene Names 1358 Unique KMT2A
Homo sapiens, Enrichr library Rummagene transcription factors

Study: PMC5263239
Set type: gene sets mined from supplementary tables of open-access papers
Resource: https://rummagene.com/

Genes (1228):
AAK1, AASDH, AASDHPPT, ABCE1, ABHD15, ABL1, ABRAXAS1, ACAD11, ACBD6, ACSS1, ACTA2, ADAM10, ADAM17, ADAR, ADAT2, ADD3, ADGRF3, ADH5, ADIPOR2, ADK, ADPRM, AEBP2, AFF1, AFF3, AGL,
AGO3, AGPAT5, AGPS, AIMP1, AK5, AKAP1, AKAP7, AKAP9, AKR1A1, AMMECR1, AMN1, ANAPC10, ANAPC5, ANGPT1, ANKHD1, ANKHD1-EIF4EBP3, ANKIB1, ANKRD12, ANKRD13C, ANKRD17, ANKRD26, ANKRD28, ANKRD40, ANKRD42, ANKRD46,
ANKRD49, ANO6, ANP32A, ANP32CP, ANP32E, ANXA2R, AP3B1, AP3M1, AP3S1, AP4E1, AP5M1, APAF1, APBB1IP, APC, APOL6, ARF6, ARFGEF1, ARFIP1, ARHGAP11A, ARHGAP12, ARHGAP15, ARHGAP17, ARHGAP25, ARHGAP42, ARHGEF6,
ARHGEF7, ARID4B, ARID5B, ARL1, ARL3, ARL6IP6, ARPP21, ARSK, ARV1, ASAH1, ASB3, ASH1L, ATAD1, ATAD5, ATF1, ATF6, ATG10, ATG12, ATL1, ATM, ATOSA, ATP10D, ATP11B, ATP1B3, ATP2C1,
ATP5MG, ATP5MGL, ATP6V1A, ATP8A1, ATR, ATRNL1, ATXN7, AUTS2, AZI2, B2M, B3GALNT2, B4GALT1, B4GALT6, BACH2, BAG4, BANK1, BCAP29, BCAR3, BCAT1, BCL2, BICD1, BIRC2, BIRC6, BLTP3A, BMI1,
BMP2K, BRF2, BRIX1, BTBD7, BTG1, BZW1, C2CD2, C2CD5, C8orf44-SGK3, CAAP1, CAD, CAGE1, CAMK2D, CAMSAP2, CAND1, CAPRIN1, CAPZA1, CASP1, CASP7, CASP8, CASP8AP2, CAT, CBR3, CCDC138, CCDC141,
CCDC186, CCDC69, CCDC88A, CCM2, CCN2, CCND3, CCNE2, CCNL1, CCNT2, CCPG1, CCT6A, CCT8, CD274, CD38, CD48, CD6, CD70, CD84, CDC123, CDC40, CDC42EP3, CDC42SE2, CDC50A, CDCA2, CDK14,
CDK5RAP1, CDKN1B, CDKN2A, CDKN2C, CEBPZ, CELF1, CENPC, CEP120, CEP170, CEP78, CEP83, CEPT1, CERT1, CFAP61, CFLAR, CGAS, CH25H, CHD1L, CHD2, CHPT1, CHST15, CISD1, CISD2, CITED2, CKLF,
CLASP1, CLASP2, CLCN3, CLEC2D, CLIP1, CMTM7, CNOT2, CNOT6L, COA6, COIL, COMMD3, COMMD3-BMI1, COPA, COPB1, CPEB3, CPSF2, CPSF3, CPSF6, CRB1, CREBL2, CRIPT, CRNKL1, CRTC3, CRYBG3, CSE1L,
CSNK1A1, CSNK1G3, CSTF3, CTAGE1, CTAGE15, CTAGE4, CTAGE6, CTAGE8, CTAGE9, CTBS, CTCF, CTDSPL2, CUL1, CXCR4, CYTIP, DAAM1, DAP3, DBF4, DCAF13, DCAF6, DCLRE1A, DCLRE1B, DCPH1, DDHD1, DDX24,
DDX46, DDX60, DECR1, DEGS1, DEK, DENND1B, DENND4A, DGKE, DGKH, DGLUCY, DHX29, DIPK1A, DIPK2A, DIS3L, DMTF1, DNAAF10, DNAJB4, DNAJB9, DNAJC1, DNAJC19, DNAJC2, DNAJC27, DNAJC9, DOCK7, DOCK8,
DONSON, DPH5, DPY19L4, DPYSL2, DR1, DRAM2, DRG2, DROSHA, DSE, DTWD1, DTX3L, DUSP6, DYNC1I2, DYRK1A, E2F7, EAF2, ECHDC1, EEA1, EEF1AKMT2, EFCAB7, EFNB2, EIF3J, ELAC1, ELMO1, ELP4,
EMB, EMC7, EP300, EPC1, ERAP1, ERBIN, ERC1, ERCC6L2, ERLEC1, ERMP1, ERP44, ESCO2, ESF1, ETS1, ETV5, ETV6, EVI2B, EVL, EXOC5, FAF1, FAIM, FAM111A, FAM114A2, FAM117B, FAM120A,
FAM133A, FAM133B, FAM177A1, FAM227B, FAM47E, FAM47E-STBD1, FANCL, FANCM, FBXL3, FBXL5, FBXO11, FBXO22, FBXO30, FBXO34, FBXO36, FBXO5, FBXO8, FBXW11, FBXW7, FCHSD2, FGFBP3, FGFR1OP2, FILIP1L, FKBP3, FKBP7,
FNDC3A, FNTA, FOXO1, FOXP1, FRMD4B, FUT8, FYTTD1, FZD3, G2E3, G3BP1, G3BP2, GAB1, GAB2, GAB4, GABPB1, GABPB2, GALC, GALK2, GALNT2, GALNT7, GANC, GEN1, GGPS1, GIN1, GINS1,
GINS3, GLDC, GLMN, GNA13, GNAI1, GNB4, GNG5, GNG5B, GNPAT, GOLGA4, GOLM2, GOLPH3, GON4L, GPBP1, GPR150, GPR65, GPR75-ASB3, GPX7, GSK3B, GTF2H5, GTF2I, GUCY1B1, GXYLT1, H2AJ, H2BC13,
H3-3A, H3-5, HAAO, HADH, HADHA, HADHB, HAPSTR1, HDAC9, HEATR5B, HECTD1, HENMT1, HEXA, HHEX, HIF1A, HINT1, HLX, HMGA2, HMGB1, HMGB2, HMGCR, HMMR, HNRNPA1, HNRNPA1L2, HNRNPA1L3, HNRNPA3,
HNRNPD, HNRNPF, HNRNPR, HNRNPU, HOOK3, HOPX, HOXA10, HOXA11, HOXA5, HOXA6, HOXA7, HOXA9, HP1BP3, HPS4, HS2ST1, HSD17B11, HSDL2, HSPD1, HVCN1, HYLS1, IARS1, ICE2, ID2, IDE, IFITM1,
IFITM3, IFNAR1, IFNGR1, IFT122, IFT57, IKBIP, IKZF2, IL10RB, IL12RB2, IL15RA, IL16, IL17D, IL7R, IMMP1L, INAVA, INO80D, INPP5D, INTS13, INTS14, INTS6, INVS, IPMK, IQCB1, IRAK1BP1, IRF2,
IRF2BP2, IRF4, IST1, ITGB1BP1, ITGB3BP, ITM2B, ITPKB, ITPR2, ITPRIPL1, ITSN2, JAK2, JARID2, JKAMP, KARS1, KAT2B, KATNAL1, KBTBD3, KCMF1, KCNQ5, KCTD20, KCTD9, KDM1A, KDM6A, KHDC1, KHDC1L,
KIAA0825, KIAA1958, KIF11, KIF18A, KIF20B, KLHDC1, KLHL2, KLHL20, KLHL27, KLHL28, KLHL6, KLHL7, KLRC1, KLRC4, KMT2E, KNTC1, KRIT1, KRR1, L3HYPDH, L3MBTL3, LAIR1, LAIR2, LATS1, LBR, LDHB,
LDLR, LDLRAD4, LEF1, LEMD3, LEO1, LEPROTL1, LIMS1, LIN54, LIN9, LIX1L, LMBRD2, LMNB1, LMO2, LNP1, LNPEP, LONP2, LPAR5, LRBA, LRCH1, LRR1, LRRC27, LRRC34, LRRC40, LRRC8C, LRRC8D,
LRRK1, LSM1, LSM14A, LSM6, LTA, MACROH2A1, MAD2L1, MAD2L1BP, MAML2, MAN1A2, MANBA, MANEA, MAP1LC3B, MAP1LC3B2, MAP3K1, MAP4K5, MAP7, MAPK1IP1L, MAPRE2, MASTL, MAT2B, MBD4, MBD5, MBLAC2, MBNL1,
MBNL3, MCFD2, MCL1, MCMBP, MCUB, ME2, MED13, MED23, MEMO1, METAP2, METTL15, METTL15P1, METTL2A, METTL2B, METTL4, MFAP1, MFAP3, MGAT2, MGAT4A, MGST2, MIA2, MIDEAS, MIER1, MLLT10, MME,
MNAT1, MND1, MOB4, MPC1, MPC2, MPHOSPH9, MPZL1, MRE11, MRPL13, MRPL39, MRPL57, MRPS16, MRRF, MSL2, MTBP, MTDH, MTFR1L, MTHFD1, MTIF2, MTMR2, MTO1, MTREX, MTRF1L, MTRFR, MYB,
MYBL1, MYCBP2, MYL12A, MYL12B, N4BP2, NAA15, NAA50, NAPEPLD, NCAPG, NCK1, NCOA3, NCOR1, NCSTN, NDC80, NDUFAF1, NDUFAF7, NDUFB1, NECAP1, NEK7, NEMF, NFAT5, NFE2L2, NFKB1, NFKBIZ, NFS1,
NFU1, NGLY1, NHLRC2, NHLRC3, NHSL1, NIN, NIPA1, NIPBL, NLN, NMI, NMRK1, NNT, NOG, NPAT, NPY, NREP, NRROS, NSL1, NSMAF, NSMCE3, NT5E, NUCB2, NUDCD2, NUDT15, NUDT5,
NUDT6, NUDT9, NUSAP1, NVL, OAS3, OCIAD1, OIP5, ORC2, ORC3, ORC4, ORC6, ORMDL1, OSBPL8, OSGIN2, OSR2, OSTF1, OTUD4, OXCT1, OXSM, PAICS, PALM2AKAP2, PAM, PAN3, PAPOLA, PARP14,
PARP8, PARP9, PAXBP1, PBK, PCDH10, PCDHGC3, PCGF5, PCMTD1, PCNX4, PDCD11, PDE12, PDE7A, PDS5A, PECR, PELI2, PENK, PEX13, PEX2, PEX3, PFKM, PGM1, PHF10, PHF11, PHF19, PHLDA1,
PHLDB2, PHLPP1, PHTF1, PHTF2, PIAS2, PIERCE2, PIGB, PIGF, PIGK, PIGL, PIGN, PIGP, PIGY, PIK3CD, PIK3CG, PIK3R1, PITPNC1, PKN2, PLAC8, PLAU, PLEKHA3, PLEKHO1, PLK4, PMS1, PNO1,
PNRC1, POLE2, POLH, POLK, POLR3G, POMP, PPAT, PPFIBP1, PPHLN1, PPIP5K2, PPM1K, PPP1CB, PPP1R12A, PPP1R8, PPP2R5A, PPP3CA, PPP3CC, PPP3R1, PPP4R1, PRDM2, PRDX1, PRKAA1, PRKCE, PRKCH, PROSER1,
PRP4K, PRPF40A, PRR11, PSD3, PSIP1, PSMA1, PSMA6, PSMB1, PSMB8, PSMB9, PSMC2, PSMD14, PSPH, PTCH1, PTGER2, PTGR3, PTPN12, PTPN22, PTPRC, PTPRR, PUDP, PUS10, PUS7, PXK, PXT1,
QSER1, RAB10, RAB1A, RAB30, RAB33B, RAD1, RAD51, RAD51AP1, RAG2, RALBP1, RANBP9, RAP1B, RAP1BL, RAP1GDS1, RAP2A, RAPGEF6, RARS2, RASA1, RASSF3, RB1CC1, RBBP4, RBBP8, RBM25, RBM26, RBM34,
RBM43, RBM7, RCBTB1, RCBTB2, RCOR3, RCSD1, RDX, REEP5, RELCH, RESF1, REV3L, RFC4, RFESD, RFTN1, RFX3, RFX7, RGS1, RICTOR, RIF1, RIGI, RIN3, RIOK1, RIOX2, RIPK2, RIPOR2,
RMND1, RNF111, RNF135, RNF139, RNF144B, RNF145, RNF19A, RNF34, RNF4, RNF7, RNFT1, RO60, ROCK1, ROMO1, ROR1, RPAP2, RPL15, RPL30, RPL36A, RPL36AL, RPRD1A, RPRD2, RPS27L, RPS6KB1, RRM2B,
RSBN1, RSBN1L, RSL24D1, RSRC1, RSRC2, RTF1, RTN4, RTN4IP1, RUBCN, RUBCNL, RUFY3, RUNX1, RUNX2, RWDD1, RWDD4, RYBP, S1PR1, SAMD4A, SAP18, SAP30, SASS6, SAV1, SCARB2, SCCPDH, SCLT1,
SCML4, SCO1, SDCBP, SDCCAG8, SEC11A, SEC31A, SELENOI, SEMA6D, SENP1, SERAC1, SERBP1, SERTAD2, SESN1, SETD2, SETD7, SF3B1, SFI1, SFXN2, SGK3, SGMS1, SGPP1, SGTB, SH3GLB1, SIAH2, SIDT1,
SIRT1, SKA2, SKA3, SKIC3, SKIDA1, SKP2, SLAIN1, SLC12A2, SLC12A6, SLC16A1, SLC16A7, SLC1A4, SLC20A2, SLC25A40, SLC30A6, SLC34A2, SLC35A3, SLC35F5, SLC38A1, SLC39A8, SLC44A1, SLC4A1AP, SLC71A1, SLC9A7, SLC9B2,
SLF1, SLFN11, SLFN13, SLTM, SMAP2, SMARCA2, SMARCA5, SMARCC1, SMARCE1, SMC4, SMC5, SMC6, SMIM13, SMIM15, SMIM19, SNAP23, SNRNP27, SNTB1, SNUPN, SNURF, SNX13, SNX14, SNX30, SNX9, SOCS4,
SOS1, SOS2, SOX4, SOX5, SP100, SPEF2, SPG11, SPN, SPRED1, SPRED2, SPRY1, SPRY2, SPRY4, SPTBN1, SREK1, SREK1IP1, SRP72, SRSF11, SRSF3, SSBP2, ST13, ST13P4, ST13P5, ST7L, ST8SIA4,
ST8SIA5, STAG1, STAG2, STAM, STAM2, STAMBPL1, STARD4, STAU2, STIM1, STIM2, STK39, STT3B, STXBP5, SUCLG1, SUGT1, SUV39H2, SUZ12, SYK, TACO1, TAF1D, TAMM41, TAP1, TAP2, TAPBPL, TAPT1,
TASL, TATDN3, TAX1BP1, TBC1D20, TBC1D5, TBCK, TBK1, TBP, TCF3, TCF4, TCHP, TCL1A, TCP11L1, TEC, TEFM, TEP1, TERF2IP, TGIF1, TGS1, THAP2, THOC7, TIGD4, TK2, TLE1, TLE4,
TLK1, TLR1, TM7SF3, TM9SF3, TMEM117, TMEM123, TMEM131L, TMEM167A, TMEM167B, TMEM169, TMEM217, TMEM217B, TMEM220, TMEM230, TMEM267, TMEM268, TMEM60, TMEM68, TMEM70, TMEM87A, TMSB4X, TNFAIP8, TNKS2, TOB1, TOGARAM1,
TOMM20, TOMM5, TOMM70, TOP2B, TOPORS, TOR1AIP1, TP53BP2, TPD52, TRAF3IP2, TRAF5, TRAPPC11, TRAPPC13, TRAPPC6B, TRAPPC8, TRIM13, TRIM23, TRIM25, TRIM33, TRIM37, TRIM9, TRIO, TRIP11, TRIP12, TRMT11, TRMT13,
TRPM7, TSEN15, TSHZ1, TSLIG1, TSPYL1, TSPYL6, TTC13, TTC3, TTC32, TTC39C, TTC9, TUBA8, TUBD1, TUT4, TWF1, TYW1, TYW1B, TYW5, TZMP1, UBA5, UBE2D3, UBE2J1, UBE2K, UBR1, UBXN2A,
UBXN7, UCHL5, UEVLD, UGCG, UNC79, UPF3A, UQCRC1, USP15, USP18, USP24, USP25, USP32, USP38, USP4, USP41P, USP6, USP6NL, USPL1, UTP3, VAT1L, VAV3, VCPIP1, VGLL4, VPS13B, VPS13C,
VPS35, VPS36, VPS54, VRK2, VWA8, WAC, WASF1, WASL, WBP4, WDFY4, WDHD1, WDR33, WDR5B, WDR76, WDSUB1, WIPF1, WLS, WNK1, XPNPEP3, XPO5, XRCC4, YAE1, YAF2, YBX3, YME1L1,
YY1AP1, ZBED5, ZBTB1, ZBTB2, ZBTB21, ZBTB25, ZC3H12D, ZC3H13, ZC3HAV1, ZCCHC3, ZCCHC9, ZCRB1, ZEB1, ZEB2, ZFC3H1, ZFP36L1, ZFP36L2, ZFP82, ZFYVE9, ZKSCAN8, ZMPSTE24, ZMYM5, ZMYND11, ZNF107, ZNF117,
ZNF174, ZNF208, ZNF260, ZNF410, ZNF420, ZNF490, ZNF496, ZNF569, ZNF592, ZNF595, ZNF639, ZNF670, ZNF688, ZNF708, ZNF716, ZNF718, ZNF726, ZNF728, ZNF729, ZNF732, ZNF880, ZNF90, ZNF91, ZNF99, ZRSR2,
ZRSR2P1, ZSCAN30, ZSWIM6
